# Growth delay (part 2 of 2)

Organism: Homo sapiens
Source: Human Phenotype Ontology gene annotations
Further genes annotated only to more specific terms: 1368

A deficiency or slowing down of growth pre- and postnatally.

Genes with this phenotype in their diseases, continued:
- MIA3: odontochondrodysplasia 2 with hearing loss and diabetes (OMIM:619269, 4/4)
- MICU1: proximal myopathy with extrapyramidal signs (OMIM:615673, 4/10)
- MID1: X-linked Opitz G/BBB syndrome (OMIM:300000, 1/7)
- MIF: Systemic-onset juvenile idiopathic arthritis (ORPHA:85414, occasional)
- MLYCD: Malonic aciduria (ORPHA:943, frequent)
- MMACHC: Methylmalonic acidemia with homocystinuria, type cblC (ORPHA:79282, frequent)
- MMP1: Autosomal recessive generalized dystrophic epidermolysis bullosa, severe form (ORPHA:79408, very frequent)
- MMUT: Vitamin B12-unresponsive methylmalonic acidemia type mut0 (ORPHA:289916, very frequent)
- MOCS1: sulfite oxidase deficiency due to molybdenum cofactor deficiency type A (OMIM:252150)
- MOCS2: sulfite oxidase deficiency due to molybdenum cofactor deficiency type B1 (OMIM:252160)
- MPLKIP: trichothiodystrophy 4, nonphotosensitive (OMIM:234050, 1/1)
- MPV17: mitochondrial DNA depletion syndrome 6 (hepatocerebral type) (OMIM:256810, 3/6)
- MRPS22: hypotonia with lactic acidemia and hyperammonemia (OMIM:611719)
- MSTO1: mitochondrial myopathy-cerebellar ataxia-pigmentary retinopathy syndrome (OMIM:617675); Mitochondrial myopathy-cerebellar ataxia-pigmentary retinopathy syndrome (ORPHA:502423, frequent)
- MTR: methylcobalamin deficiency type cblG (OMIM:250940, 1/3)
- MVK: Hyperimmunoglobulinemia D with periodic fever (ORPHA:343, occasional)
- MYH3: Freeman-Sheldon syndrome (ORPHA:2053, very frequent)
- MYMK: Carey-Fineman-Ziter syndrome 1 (OMIM:254940, 7/8); Carey-Fineman-Ziter syndrome (ORPHA:1358, frequent)
- MYMX: Carey-Fineman-Ziter syndrome (ORPHA:1358, frequent)
- MYO5B: microvillus inclusion disease (OMIM:251850)
- NAA10: microphthalmia, syndromic 1 (OMIM:309800); Ogden syndrome (OMIM:300855, 2/8)
- NALCN: Freeman-Sheldon syndrome (ORPHA:2053, very frequent)
- NBN: Nijmegen breakage syndrome (OMIM:251260, 1/1)
- NCAPD3: Autosomal recessive primary microcephaly (ORPHA:2512, very frequent)
- NDE1: NDE1-related microhydranencephaly (OMIM:605013, 2/2); lissencephaly 4 (OMIM:614019, 1/3)
- NDST1: intellectual developmental disorder, autosomal recessive 46 (OMIM:616116)
- NDUFA12: mitochondrial complex I deficiency, nuclear type 23 (OMIM:618244, 1/1)
- NDUFA8: mitochondrial complex I deficiency, nuclear type 37 (OMIM:619272, 1/1)
- NDUFAF6: Primary Fanconi renotubular syndrome (ORPHA:3337, very frequent)
- NDUFB11: Microphthalmia with linear skin defects syndrome (ORPHA:2556, occasional)
- NDUFS1 (NADH:ubiquinone oxidoreductase core subunit S1): mitochondrial complex I deficiency, nuclear type 5 (OMIM:618226, 1/3)
- NDUFS4: mitochondrial complex I deficiency, nuclear type 1 (OMIM:252010)
- NFE2L2: immunodeficiency, developmental delay, and hypohomocysteinemia (OMIM:617744, 1/4)
- NFIX: 19p13.3 microduplication syndrome (ORPHA:447980, frequent)
- NFKBIA: Hypohidrotic ectodermal dysplasia with immunodeficiency (ORPHA:98813, very frequent)
- NHEJ1: Cernunnos-XLF deficiency (ORPHA:169079, very frequent)
- NHP2: dyskeratosis congenita, autosomal recessive 2 (OMIM:613987, 1/2)
- NKX2-1 (NK2 homeobox 1): Brain-lung-thyroid syndrome (ORPHA:209905, occasional); Athyreosis (ORPHA:95713, frequent)
- NKX2-5: hypothyroidism, congenital, nongoitrous, 5 (OMIM:225250); Athyreosis (ORPHA:95713, frequent); Thyroid ectopia (ORPHA:95712, frequent)
- NLRP1: autoinflammation with arthritis and dyskeratosis (OMIM:617388, 2/3)
- NLRP3: CINCA syndrome (OMIM:607115, 4/6); CINCA syndrome (ORPHA:1451, occasional)
- NMNAT1: spondyloepiphyseal dysplasia, sensorineural hearing loss, impaired intellectual development, and leber congenital amaurosis (OMIM:619260, 4/4)
- NOD2: inflammatory bowel disease 1 (OMIM:266600)
- NODAL: Midline interhemispheric variant of holoprosencephaly (ORPHA:93926, very frequent); Lobar holoprosencephaly (ORPHA:93924, frequent); Alobar holoprosencephaly (ORPHA:93925, very frequent); 1 more
- NPHP1: nephronophthisis 1 (OMIM:256100)
- NPHP4: nephronophthisis 4 (OMIM:606966)
- NPHS1: congenital nephrotic syndrome, Finnish type (OMIM:256300)
- NR4A2: Developmental delay-language impairment-dopa responsive dystonia-parkinsonism syndrome due to 2q24 microdeletion (ORPHA:1617, very frequent)
- NRAS: Linear nevus sebaceus syndrome (ORPHA:2612, occasional); Langerhans cell histiocytosis (ORPHA:389, occasional); linear nevus sebaceous syndrome (OMIM:163200); 1 more
- NRTN: Hirschsprung disease (ORPHA:388, occasional)
- NSD1: 5q35 microduplication syndrome (ORPHA:228415, very frequent)
- NSD2 (nuclear receptor binding SET domain protein 2): Wolf-Hirschhorn syndrome (OMIM:194190, very frequent)
- NSUN6: intellectual developmental disorder, autosomal recessive 82 (OMIM:620779, 2/3)
- NTNG1: Atypical Rett syndrome (ORPHA:3095, occasional)
- NTRK1: Hereditary sensory and autonomic neuropathy type 4 (ORPHA:642, occasional)
- NUBPL: mitochondrial complex I deficiency, nuclear type 21 (OMIM:618242)
- NUP37: Autosomal recessive primary microcephaly (ORPHA:2512, very frequent)
- OFD1: Joubert syndrome 10 (OMIM:300804); Orofaciodigital syndrome type 6 (ORPHA:2754, frequent)
- ORC1: Ear-patella-short stature syndrome (ORPHA:2554, very frequent)
- ORC4: Ear-patella-short stature syndrome (ORPHA:2554, very frequent)
- ORC6: Ear-patella-short stature syndrome (ORPHA:2554, very frequent)
- OSTM1: Autosomal recessive malignant osteopetrosis (ORPHA:667, very frequent); autosomal recessive osteopetrosis 5 (OMIM:259720, 1/3)
- OTULIN: autoinflammation, panniculitis, and dermatosis syndrome, autosomal dominant (OMIM:621030, 1/1)
- OTX2: Combined pituitary hormone deficiencies, genetic forms (ORPHA:95494, frequent)
- PAFAH1B1: Miller-Dieker syndrome (ORPHA:531, very frequent)
- PALB2: Fanconi anemia (ORPHA:84, occasional)
- PAX2: Renal hypoplasia, bilateral (ORPHA:97362, occasional)
- PAX6: Microphthalmia/Coloboma 12 (OMIM:120200)
- PAX8: hypothyroidism, congenital, nongoitrous, 2 (OMIM:218700); Thyroid hypoplasia (ORPHA:95720, very frequent); Athyreosis (ORPHA:95713, frequent); 1 more
- PBX1: Renal hypoplasia, bilateral (ORPHA:97362, occasional); congenital anomalies of kidney and urinary tract syndrome with or without hearing loss, abnormal ears, or developmental delay (OMIM:617641)
- PCSK1: Obesity due to prohormone convertase I deficiency (ORPHA:71528, occasional)
- PDCD6IP: Autosomal recessive primary microcephaly (ORPHA:2512, very frequent)
- PDE6D: Orofaciodigital syndrome type 6 (ORPHA:2754, frequent)
- PEX19: peroxisome biogenesis disorder 12A (Zellweger) (OMIM:614886)
- PEX5: rhizomelic chondrodysplasia punctata type 5 (OMIM:616716, 4/4)
- PGAP2: Hyperphosphatasia-intellectual disability syndrome (ORPHA:247262, frequent)
- PGAP3: Hyperphosphatasia-intellectual disability syndrome (ORPHA:247262, frequent); hyperphosphatasia with impaired intellectual development syndrome 4 (OMIM:615716, 1/5)
- PGM1: PGM1-congenital disorder of glycosylation (OMIM:614921, 10/10)
- PHC1: Autosomal recessive primary microcephaly (ORPHA:2512, very frequent)
- PHEX: X-linked hypophosphatemia (ORPHA:89936, frequent)
- PHGDH (phosphoglycerate dehydrogenase): PHGDH deficiency (OMIM:601815)
- PHKA2: Glycogen storage disease due to liver phosphorylase kinase deficiency (ORPHA:264580, frequent); glycogen storage disease IXa1 (OMIM:306000)
- PHKB (phosphorylase kinase regulatory subunit beta): glycogen storage disease IXb (OMIM:261750, 7/15)
- PHKG2: Glycogen storage disease due to liver phosphorylase kinase deficiency (ORPHA:264580, frequent); glycogen storage disease IXc (OMIM:613027, 3/3)
- PIEZO2: Marden-Walker syndrome (ORPHA:2461, very frequent)
- PIGB: developmental and epileptic encephalopathy, 80 (OMIM:618580)
- PIGG: Early-onset epilepsy-intellectual disability-brain anomalies syndrome (ORPHA:488635, frequent)
- PIGH: glycosylphosphatidylinositol biosynthesis defect 17 (OMIM:618010)
- PIGL: Hyperphosphatasia-intellectual disability syndrome (ORPHA:247262, frequent)
- PIGO: Hyperphosphatasia-intellectual disability syndrome (ORPHA:247262, frequent); hyperphosphatasia with impaired intellectual development syndrome 2 (OMIM:614749, 3/3)
- PIGP: developmental and epileptic encephalopathy, 55 (OMIM:617599)
- PIGV: Hyperphosphatasia-intellectual disability syndrome (ORPHA:247262, frequent)
- PIGW: Hyperphosphatasia-intellectual disability syndrome (ORPHA:247262, frequent)
- PIGY: Hyperphosphatasia-intellectual disability syndrome (ORPHA:247262, frequent); hyperphosphatasia with impaired intellectual development syndrome 6 (OMIM:616809, 1/2)
- PIK3R1: immunodeficiency 36 with lymphoproliferation (OMIM:616005)
- PITX2: Axenfeld-Rieger syndrome (ORPHA:782, occasional)
- PKHD1: Autosomal recessive polycystic kidney disease (ORPHA:731, frequent)
- PLCH1: Alobar holoprosencephaly (ORPHA:93925, very frequent)
- PLP1: Pelizaeus-Merzbacher disease in female carriers (ORPHA:280229, occasional)
- PNPLA6: Trichomegaly-retina pigmentary degeneration-dwarfism syndrome (ORPHA:3363, frequent)
- PNPT1: combined oxidative phosphorylation defect type 13 (OMIM:614932)
- POC1A: short stature-onychodysplasia-facial dysmorphism-hypotrichosis syndrome (OMIM:614813)
- POLA1: X-linked intellectual disability, van Esch type (OMIM:301030)
- POLR3A: Wiedemann-Rautenstrauch syndrome (ORPHA:3455, frequent)
- POLR3B: leukodystrophy, hypomyelinating, 8, with or without oligodontia and/or hypogonadotropic hypogonadism (OMIM:614381, 1/1)
- POLR3GL: short stature, oligodontia, dysmorphic facies, and motor delay (OMIM:619234, 3/3)
- POLR3K (RNA polymerase III subunit K): leukodystrophy, hypomyelinating, 21 (OMIM:619310, 2/2)
- POMC: Obesity due to pro-opiomelanocortin deficiency (ORPHA:71526, occasional)
- POU1F1: Hypothyroidism due to deficient transcription factors involved in pituitary development or function (ORPHA:226307, frequent); Combined pituitary hormone deficiencies, genetic forms (ORPHA:95494, frequent)
- POU3F4: Xq21 microdeletion syndrome (ORPHA:1435, frequent)
- PPM1B: 2p21 microdeletion syndrome (ORPHA:163693, very frequent)
- PPP1R15B: microcephaly, short stature, and impaired glucose metabolism 2 (OMIM:616817)
- PQBP1 (polyglutamine binding protein 1): X-linked intellectual disability, Golabi-Ito-Hall type (ORPHA:93947, very frequent)
- PREPL: Hypotonia-cystinuria syndrome (ORPHA:163690, very frequent); 2p21 microdeletion syndrome (ORPHA:163693, very frequent)
- PROP1: Non-acquired panhypopituitarism (ORPHA:90695, frequent); Hypothyroidism due to deficient transcription factors involved in pituitary development or function (ORPHA:226307, frequent); Combined pituitary hormone deficiencies, genetic forms (ORPHA:95494, frequent)
- PRPS1: Arts syndrome (OMIM:301835)
- PSKH1: cholestasis, progressive familial intrahepatic, 13 (OMIM:620962, 1/1)
- PSMB8: proteasome-associated autoinflammatory syndrome 1 (OMIM:256040)
- PTCD3: combined oxidative phosphorylation deficiency 51 (OMIM:619057, 1/1)
- PTCH1: Midline interhemispheric variant of holoprosencephaly (ORPHA:93926, very frequent); Lobar holoprosencephaly (ORPHA:93924, frequent); Alobar holoprosencephaly (ORPHA:93925, very frequent); 1 more
- PTPN11: Noonan syndrome with multiple lentigines (ORPHA:500, very frequent)
- PUF60: 8q24.3 microdeletion syndrome (OMIM:615583, 1/1)
- PUS1: myopathy, lactic acidosis, and sideroblastic anemia 1 (OMIM:600462, 1/2)
- PYCR1: Geroderma osteodysplastica (ORPHA:2078, frequent)
- PYCR2: Autosomal recessive primary microcephaly (ORPHA:2512, very frequent)
- PYGL: Glycogen storage disease due to liver glycogen phosphorylase deficiency (ORPHA:369, frequent)
- RAD21: Trichorhinophalangeal syndrome type 2 (ORPHA:502, occasional)
- RAD50: Nijmegen breakage syndrome-like disorder (OMIM:613078, 1/1)
- RAD51: Fanconi anemia complementation group R (OMIM:617244, 1/1); Fanconi anemia (ORPHA:84, occasional)
- RAD51C: Fanconi anemia (ORPHA:84, occasional)
- RAF1: Noonan syndrome with multiple lentigines (ORPHA:500, very frequent)
- RBBP8: Seckel syndrome 2 (OMIM:606744, 11/11)
- RBCK1: polyglucosan body myopathy 1 with or without immunodeficiency (OMIM:615895)
- RECQL: RECON progeroid syndrome (OMIM:620370, 2/3)
- RECQL4 (RecQ like helicase 4): Baller-Gerold syndrome (ORPHA:1225, very frequent); Rothmund-Thomson syndrome type 2 (ORPHA:221016, frequent)
- REL: 2p15p16.1 microdeletion syndrome (ORPHA:261349, frequent)
- RET: Hirschsprung disease (ORPHA:388, occasional)
- RFWD3: Fanconi anemia, complementation group W (OMIM:617784, 1/1); Fanconi anemia (ORPHA:84, occasional)
- RLIM: intellectual disability, X-linked 61 (OMIM:300978)
- RNU6ATAC: Mendez-Johnson immunoneurologic syndrome (OMIM:621585, 1/1)
- RPL10: X-linked intellectual disability-cerebellar hypoplasia-spondylo-epiphyseal dysplasia syndrome (ORPHA:459070, frequent); intellectual developmental disorder, X-linked, syndromic 35 (OMIM:300998, 4/5)
- RPL11: Diamond-Blackfan anemia (ORPHA:124, frequent); Diamond-Blackfan anemia 7 (OMIM:612562)
- RPL15: Diamond-Blackfan anemia (ORPHA:124, frequent)
- RPL18: Diamond-Blackfan anemia (ORPHA:124, frequent)
- RPL26: Diamond-Blackfan anemia (ORPHA:124, frequent)
- RPL27: Diamond-Blackfan anemia (ORPHA:124, frequent)
- RPL31: Diamond-Blackfan anemia (ORPHA:124, frequent)
- RPL35: Diamond-Blackfan anemia (ORPHA:124, frequent)
- RPL35A: Diamond-Blackfan anemia (ORPHA:124, frequent)
- RPL5: Diamond-Blackfan anemia (ORPHA:124, frequent); Diamond-Blackfan anemia 6 (OMIM:612561)
- RPL8: Diamond-Blackfan anemia (ORPHA:124, frequent)
- RPL9: Diamond-Blackfan anemia (ORPHA:124, frequent)
- RPS10: Diamond-Blackfan anemia (ORPHA:124, frequent); Diamond-Blackfan anemia 9 (OMIM:613308)
- RPS15A: Diamond-Blackfan anemia (ORPHA:124, frequent)
- RPS17: Diamond-Blackfan anemia (ORPHA:124, frequent); Diamond-Blackfan anemia 4 (OMIM:612527)
- RPS19: Diamond-Blackfan anemia (ORPHA:124, frequent)
- RPS20: Diamond-Blackfan anemia (ORPHA:124, frequent)
- RPS24: Diamond-Blackfan anemia (ORPHA:124, frequent)
- RPS26: Diamond-Blackfan anemia (ORPHA:124, frequent); Diamond-Blackfan anemia 10 (OMIM:613309, occasional)
- RPS27: Diamond-Blackfan anemia (ORPHA:124, frequent)
- RPS28 (ribosomal protein S28): Diamond-Blackfan anemia (ORPHA:124, frequent)
- RPS29: Diamond-Blackfan anemia (ORPHA:124, frequent)
- RPS7: Diamond-Blackfan anemia (ORPHA:124, frequent); Diamond-Blackfan anemia 8 (OMIM:612563)
- RTL1: Kagami-Ogata syndrome due to paternal uniparental disomy of chromosome 14 (ORPHA:96334, frequent)
- SAR1B: Chylomicron retention disease (ORPHA:71, frequent); chylomicron retention disease (OMIM:246700)
- SARS1: Autosomal recessive primary microcephaly (ORPHA:2512, very frequent)
- SASS6: Autosomal recessive primary microcephaly (ORPHA:2512, very frequent)
- SATB2: SATB2-associated syndrome due to a pathogenic variant (ORPHA:576283, occasional); 2q32q33 deletion syndrome (ORPHA:251019, frequent)
- SBDS: Shwachman-Diamond syndrome (ORPHA:811, frequent)
- SCARB2: Gaucher disease type 1 (ORPHA:77259, very frequent)
- SDHAF1 (succinate dehydrogenase complex assembly factor 1): mitochondrial complex 2 deficiency, nuclear type 2 (OMIM:619166, 6/7)
- SECISBP2: Short stature-delayed bone age due to thyroid hormone metabolism deficiency (ORPHA:171706, occasional)
- SEMA3C: Hirschsprung disease (ORPHA:388, occasional)
- SEMA3D: Hirschsprung disease (ORPHA:388, occasional)
- SH3PXD2B: Frank-Ter Haar syndrome (OMIM:249420)
- SHH: Midline interhemispheric variant of holoprosencephaly (ORPHA:93926, very frequent); Lobar holoprosencephaly (ORPHA:93924, frequent); Alobar holoprosencephaly (ORPHA:93925, very frequent); 1 more
- SHMT2: neurodevelopmental disorder with cardiomyopathy, spasticity, and brain abnormalities (OMIM:619121, 5/5)
- SIN3A (SIN3 transcription regulator family member A): chromosome 15q24 deletion syndrome (OMIM:613406)
- SIX3: Midline interhemispheric variant of holoprosencephaly (ORPHA:93926, very frequent); Lobar holoprosencephaly (ORPHA:93924, frequent); Alobar holoprosencephaly (ORPHA:93925, very frequent); 1 more
- SLC10A2: bile acid malabsorption, primary, 1 (OMIM:613291)
- SLC12A3: Gitelman syndrome (OMIM:263800)
- SLC17A5: Salla disease (OMIM:604369)
- SLC25A13: neonatal intrahepatic cholestasis due to citrin deficiency (OMIM:605814)
- SLC25A36: hyperinsulinemic hypoglycemia, familial, 8 (OMIM:620211, 1/1)
- SLC26A3 (solute carrier family 26 member 3): congenital secretory chloride diarrhea 1 (OMIM:214700)
- SLC26A4: Thyroid hypoplasia (ORPHA:95720, very frequent); Athyreosis (ORPHA:95713, frequent)
- SLC2A1: Stomatin-Deficient Cryohydrocytosis with Mental Retardation, Seizures, Cataracts, and Massive Hepatosplenomegaly (OMIM:608885)
- SLC2A2 (solute carrier family 2 member 2): Fanconi-Bickel syndrome (ORPHA:2088, frequent)
- SLC30A7: ZIEGLER-HUANG SYNDROME (OMIM:620501, 2/2)
- SLC30A9: psychomotor regression-oculomotor apraxia-movement disorder-nephropathy syndrome (OMIM:617595, 1/1)
- SLC34A1: Hereditary hypophosphatemic rickets with hypercalciuria (ORPHA:157215, frequent); Primary Fanconi renotubular syndrome (ORPHA:3337, very frequent)
- SLC34A3: hereditary hypophosphatemic rickets with hypercalciuria (OMIM:241530); Hereditary hypophosphatemic rickets with hypercalciuria (ORPHA:157215, frequent)
- SLC37A4: Glycogen storage disease due to glucose-6-phosphatase deficiency type Ib (ORPHA:79259, very frequent)
- SLC3A1 (solute carrier family 3 member 1): Hypotonia-cystinuria syndrome (ORPHA:163690, very frequent); 2p21 microdeletion syndrome (ORPHA:163693, very frequent)
- SLC4A1: Hereditary spherocytosis (ORPHA:822, very rare)
- SLC4A4: autosomal recessive proximal renal tubular acidosis (OMIM:604278, 2/2)
- SLC5A5: thyroid dyshormonogenesis 1 (OMIM:274400)
- SLC7A7: Lysinuric protein intolerance (ORPHA:470, frequent)
- SLX4: Fanconi anemia complementation group P (OMIM:613951, 4/4); Fanconi anemia (ORPHA:84, occasional)
- SMAD4: Generalized juvenile polyposis/juvenile polyposis coli (ORPHA:329971, occasional)
- SMARCA2: intellectual disability-sparse hair-brachydactyly syndrome (OMIM:601358, 19/36)
- SMARCA4 (SWI/SNF related BAF chromatin remodeling complex subunit ATPase 4): Coffin-Siris syndrome (ORPHA:1465, frequent)
- SMARCAL1: Schimke immuno-osseous dysplasia (ORPHA:1830, frequent); Schimke immuno-osseous dysplasia (OMIM:242900, 3/3)
- SMARCB1: Coffin-Siris syndrome (ORPHA:1465, frequent)
- SMARCC2: Coffin-Siris syndrome (ORPHA:1465, frequent)
- SMARCD1: Coffin-Siris syndrome (ORPHA:1465, frequent)
- SMARCE1: Coffin-Siris syndrome (ORPHA:1465, frequent)
- SMC1A: Atypical Rett syndrome (ORPHA:3095, occasional); developmental and epileptic encephalopathy, 85, with or without midline brain defects (OMIM:301044, 1/1); Semilobar holoprosencephaly (ORPHA:220386, very frequent)
- SMG9: heart and brain malformation syndrome (OMIM:616920, 2/3)
- SMO: Hirschsprung disease (ORPHA:388, occasional)
- SMOC1: microphthalmia with limb anomalies (OMIM:206920)
- SMPD1: Chronic neurovisceral acid sphingomyelinase deficiency (ORPHA:618891, frequent)
- SNX10 (sorting nexin 10): Autosomal recessive malignant osteopetrosis (ORPHA:667, very frequent)
- SON: ZTTK syndrome (OMIM:617140, 1/1)
- SOX10: PCWH syndrome (OMIM:609136, 2/3)
- SOX11: intellectual developmental disorder with microcephaly and with or without ocular malformations or hypogonadotropic hypogonadism (OMIM:615866, 2/2); Coffin-Siris syndrome (ORPHA:1465, frequent)
- SOX2: Anophthalmia/microphthalmia-esophageal atresia syndrome (ORPHA:77298, occasional)
- SOX3: Non-acquired panhypopituitarism (ORPHA:90695, frequent)
- SOX4: Coffin-Siris syndrome (ORPHA:1465, frequent)
- SPART: Autosomal recessive spastic paraplegia type 20 (ORPHA:101000, frequent)
- SPINK5: Netherton syndrome (OMIM:256500, 27/43)
- SPR: dopa-responsive dystonia due to sepiapterin reductase deficiency (OMIM:612716, 1/2); Dopa-responsive dystonia due to sepiapterin reductase deficiency (ORPHA:70594, occasional)
- SPTA1 (spectrin alpha, erythrocytic 1): Hereditary spherocytosis (ORPHA:822, very rare)
- SPTB: Hereditary spherocytosis (ORPHA:822, very rare)
- SRCAP: Floating-Harbor syndrome (ORPHA:2044, frequent)
- SREBF1: Hirschsprung disease (ORPHA:388, occasional)
- STAG2: Alobar holoprosencephaly (ORPHA:93925, very frequent); Semilobar holoprosencephaly (ORPHA:220386, very frequent)
- STAT1: autoimmune enteropathy and endocrinopathy - susceptibility to chronic infections syndrome (OMIM:614162, occasional); STAT1-related autoimmune enteropathy and endocrinopathy-susceptibility to chronic infections syndrome (ORPHA:391487, very frequent)
- STEAP3: severe congenital hypochromic anemia with ringed sideroblasts (OMIM:615234, 1/3); Severe congenital hypochromic anemia with ringed sideroblasts (ORPHA:300298, occasional)
- STIL: Midline interhemispheric variant of holoprosencephaly (ORPHA:93926, very frequent); Lobar holoprosencephaly (ORPHA:93924, frequent); Alobar holoprosencephaly (ORPHA:93925, very frequent); 2 more
- STN1 (STN1 subunit of CST complex): cerebroretinal microangiopathy with calcifications and cysts 2 (OMIM:617341, 2/2)
- SUCLG1: Fatal infantile lactic acidosis with methylmalonic aciduria (ORPHA:17, frequent); mitochondrial DNA depletion syndrome 9 (OMIM:245400)
- TAF13: Autosomal recessive primary microcephaly (ORPHA:2512, very frequent)
- TAFAZZIN: Barth syndrome (OMIM:302060, 1/1)
- TAT: tyrosinemia type II (OMIM:276600)
- TBCD: Early-onset progressive diffuse brain atrophy-microcephaly-muscle weakness-optic atrophy syndrome (ORPHA:496641, very frequent); early-onset progressive diffuse brain atrophy-microcephaly-muscle weakness-optic atrophy syndrome (OMIM:617193, 6/8)
- TBCE: Early-onset progressive encephalopathy-spastic ataxia-distal spinal muscular atrophy syndrome (ORPHA:496756); Autosomal recessive Kenny-Caffey syndrome (ORPHA:93324, frequent)
- TBR1: Developmental delay-language impairment-dopa responsive dystonia-parkinsonism syndrome due to 2q24 microdeletion (ORPHA:1617, very frequent)
- TBX1: 22q11.2 duplication syndrome (ORPHA:1727, occasional)
- TCF4: Pitt-Hopkins syndrome (ORPHA:2896, very frequent)
- TCIRG1: Autosomal recessive malignant osteopetrosis (ORPHA:667, very frequent)
- TCTN3 (tectonic family member 3): Orofaciodigital syndrome type 4 (ORPHA:2753, frequent); Orofaciodigital syndrome type 6 (ORPHA:2754, frequent)
- TGFB3: Rienhoff syndrome (OMIM:615582, 1/1)
- TGIF1: Midline interhemispheric variant of holoprosencephaly (ORPHA:93926, very frequent); Lobar holoprosencephaly (ORPHA:93924, frequent); Alobar holoprosencephaly (ORPHA:93925, very frequent); 1 more
- THRA: congenital nongoitrous hypothyroidism 6 (OMIM:614450)
- TIAM1: neurodevelopmental disorder with language delay and seizures (OMIM:619908, 1/5)
- TINF2: Revesz syndrome (ORPHA:3088, frequent); dyskeratosis congenita, autosomal dominant 3 (OMIM:613990)
- TLR8: immunodeficiency 98 with autoinflammation, X-linked (OMIM:301078, 1/6)
- TMEM163: leukodystrophy, hypomyelinating, 25 (OMIM:620243, 1/4)
- TMEM165: TMEM165-congenital disorder of glycosylation (OMIM:614727, 5/5)
- TMEM216: Orofaciodigital syndrome type 6 (ORPHA:2754, frequent)
- TMEM231: Orofaciodigital syndrome type 6 (ORPHA:2754, frequent)
- TMEM237: Joubert syndrome 14 (OMIM:614424)
- TMEM67: nephronophthisis 11 (OMIM:613550); COACH syndrome 1 (OMIM:216360, 4/12)
- TMEM70: mitochondrial complex V (ATP synthase) deficiency, nuclear type 2 (OMIM:614052, 10/25); TMEM70-related mitochondrial encephalo-cardio-myopathy (ORPHA:1194, frequent)
- TNFRSF11A: autosomal recessive osteopetrosis 7 (OMIM:612301, 3/8)
- TNFSF11: Autosomal recessive malignant osteopetrosis (ORPHA:667, very frequent)
- TOM1: immunodeficiency 85 and autoimmunity (OMIM:619510, 2/2)
- TOPORS: Orofaciodigital syndrome type 6 (ORPHA:2754, frequent)
- TOR1A: arthrogryposis multiplex congenita 5 (OMIM:618947, 1/1)
- TP53: bone marrow failure syndrome 5 (OMIM:618165, 2/2)
- TRAPPC10: Autosomal recessive primary microcephaly (ORPHA:2512, very frequent)
- TRAPPC14: Autosomal recessive primary microcephaly (ORPHA:2512, very frequent)
- TRHR: hypothyroidism, congenital, nongoitrous, 7 (OMIM:618573); Resistance to thyrotropin-releasing hormone syndrome (ORPHA:99832, frequent)
- TRIM37: mulibrey nanism (OMIM:253250, 41/42)
- TRIM8: focal segmental glomerulosclerosis and neurodevelopmental syndrome (OMIM:619428, 1/1)
- TRIP13: mosaic variegated aneuploidy syndrome 3 (OMIM:617598, 2/6); Mosaic variegated aneuploidy syndrome (ORPHA:1052, occasional)
- TRNT1: congenital sideroblastic anemia-B-cell immunodeficiency-periodic fever-developmental delay syndrome (OMIM:616084, occasional)
- TRPS1: trichorhinophalangeal syndrome type I (OMIM:190350); Trichorhinophalangeal syndrome type 2 (ORPHA:502, occasional)
- TRPV4 (transient receptor potential cation channel subfamily V member 4): Spondylometaphyseal dysplasia, Kozlowski type (ORPHA:93314, very frequent)
- TSHB: Isolated thyroid-stimulating hormone deficiency (ORPHA:90674, frequent)
- TSHR: Thyroid hypoplasia (ORPHA:95720, very frequent); Athyreosis (ORPHA:95713, frequent)
- TSHZ3: 19q13.11 microdeletion syndrome (ORPHA:217346, very frequent)
- TSPYL1: sudden infant death-dysgenesis of the testes syndrome (OMIM:608800); Sudden infant death-dysgenesis of the testes syndrome (ORPHA:168593, frequent)
- TSR2: Diamond-Blackfan anemia (ORPHA:124, frequent)
- TWIST2: Ablepharon macrostomia syndrome (ORPHA:920, occasional)
- UBE2T: Fanconi anemia (ORPHA:84, occasional)
- UBE3B (ubiquitin protein ligase E3B): Oculocerebrofacial syndrome, Kaufman type (ORPHA:2707, frequent)
- UFC1: neurodevelopmental disorder with spasticity and poor growth (OMIM:618076, 8/8)
- UFM1: leukodystrophy, hypomyelinating, 14 (OMIM:617899)
- UPB1: Beta-ureidopropionase deficiency (ORPHA:65287, occasional)
- USB1: poikiloderma with neutropenia (OMIM:604173, 1/3)
- VDR: vitamin D-dependent rickets, type 2A (OMIM:277440)
- VPS11: VPS11-related autosomal recessive hypomyelinating leukodystrophy (ORPHA:466934, frequent)
- WARS1: Autosomal recessive primary microcephaly (ORPHA:2512, very frequent)
- WARS2: parkinsonism-dystonia 3, childhood-onset (OMIM:619738, 2/6)
- WDR19: nephronophthisis 13 (OMIM:614377, 1/4)
- WDR4: Galloway-Mowat syndrome 6 (OMIM:618347, 7/7)
- WDR62: Autosomal recessive primary microcephaly (ORPHA:2512, very frequent)
- WFS1: Wolfram syndrome 1 (OMIM:222300, 3/10)
- WHCR: Wolf-Hirschhorn syndrome (OMIM:194190, very frequent)
- WNT4: SERKAL syndrome (ORPHA:139466, obligate)
- WWOX: autosomal recessive spinocerebellar ataxia 12 (OMIM:614322, occasional)
- XPO1: 2p15p16.1 microdeletion syndrome (ORPHA:261349, frequent)
- XRCC2: Fanconi anemia complementation group U (OMIM:617247, 1/1); Fanconi anemia (ORPHA:84, occasional)
- XYLT1: XYLT1-CDG (ORPHA:370930, frequent)
- YARS1: neurologic, endocrine, and pancreatic disease, multisystem, infantile-onset 2 (OMIM:619418, 7/7)
- YARS2: myopathy, lactic acidosis, and sideroblastic anemia 2 (OMIM:613561)
- YWHAE: Miller-Dieker syndrome (ORPHA:531, very frequent)
- ZBTB18: intellectual developmental disorder, autosomal dominant 22 (OMIM:612337)
- ZBTB24: immunodeficiency-centromeric instability-facial anomalies syndrome 2 (OMIM:614069)
- ZIC2: Midline interhemispheric variant of holoprosencephaly (ORPHA:93926, very frequent); Lobar holoprosencephaly (ORPHA:93924, frequent); Alobar holoprosencephaly (ORPHA:93925, very frequent); 1 more
- ZMIZ1: neurodevelopmental disorder with dysmorphic facies and distal skeletal anomalies (OMIM:618659, 10/16)
- ZMPSTE24: mandibuloacral dysplasia with type B lipodystrophy (OMIM:608612, 1/1)
- ZMYM2 (zinc finger MYM-type containing 2): neurodevelopmental-craniofacial syndrome with variable renal and cardiac abnormalities (OMIM:619522, 1/19)
- ZNF292: intellectual developmental disorder, autosomal dominant 64 (OMIM:619188, 11/27)
- ZNF407: short stature, impaired intellectual development, microcephaly, hypotonia, and ocular anomalies (OMIM:619557, 2/2)

Genes in whose patients this phenotype was looked for and not seen (6):
- GLI3 : polydactyly, postaxial, type A1 (OMIM:174200, 0/10)
- LEF1 : Ectodermal dysplasia 17 with or without limb malformations (OMIM:621224, 0/9)
- MECP2 : intellectual developmental disorder, X-linked, syndromic, Lubs type (OMIM:300260, 0/7)
- MSL2 (MSL complex subunit 2): Karayol-Borroto-Haghshenas neurodevelopmental syndrome (OMIM:620985, 0/3)
- POLH (DNA polymerase eta): xeroderma pigmentosum variant type (OMIM:278750, 0/1)
- PTCRA (pre T cell antigen receptor alpha): immunodeficiency 126, susceptibility to (OMIM:620931, 0/1)

Identifier: HP:0001510
Synonyms: Delayed growth; Growth deficiency; Growth failure; Growth retardation; Poor growth; Retarded growth
Parent terms: is a Growth abnormality
Child terms with annotated genes: Delayed puberty (219); Intrauterine growth retardation (666); Short stature (1467); Postnatal growth retardation (280); Absent pubertal growth spurt (5)
